# trans-Golgi network membrane organization

Organism: Gallus gallus
Source: Gene Ontology annotations
Aspect: biological process
Evidence codes: IEA electronic annotation

A process which results in the assembly, arrangement of constituent parts, or disassembly of a trans-Golgi network membrane.

Genes annotated directly (1):
- ATP2C1 (ATPase secretory pathway Ca2+ transporting 1): involved in, IEA

Identifier: GO:0098629
Parent terms: is a membrane organization
